A-Raf messenger RNA (ARAF mRNA)
Therapeutic Target Database, clinical trial target

Gene: ARAF
Synonyms: Serine/threonine-protein kinase A-Raf (mRNA); Proto-oncogene Pks (mRNA); Proto-oncogene A-Raf-1 (mRNA); Proto-oncogene A-Raf (mRNA); PKS2 (mRNA); PKS (mRNA); ARAF1 (mRNA)
Class: mRNA target
EC number: EC 2.7.11.1
Function: May also regulate the TOR signaling cascade. Involved in the transduction of mitogenic signals from the cell membrane to the nucleus.

Drugs by highest clinical status
Phase 1: RG7304 (inhibitor)
Investigative: ISIS 9065; ISIS 9063; ISIS 10228; ISIS 9064; ISIS 9061; ISIS 9071; ISIS 9060; ISIS 9070; ISIS 9069; ISIS 9067; ISIS 9062; ISIS 9068; ISIS 9066
